Organism: Homo sapiens
Source: PanglaoDB
Organ: Brain
Germ layer: Ectoderm

Canonical markers (25):
LHX2, TGFB2, RAX, CACNA2D2, PTN, IGFBP5, GPR50, DRD2, MEST, VCAN, CRYM, PENK, SCN7A, COL25A1, FRZB, SPRR1A, ADM, CCN2, RGS7BP, SLC17A8, DIO2, SLC16A2, COL23A1, PRDX6, RGCC

Cell type: Tanycytes
